histone H3K36 methyltransferase activity
Canis lupus familiaris, Gene Ontology annotations

Catalysis of the reaction: S-adenosyl-L-methionine + histone H3 L-lysine (position 36) = S-adenosyl-L-homocysteine + histone H3 N6-methyl-L-lysine (position 36). This reaction is the addition of a methyl group to the lysine residue at position 36 of the histone H3 protein.

Identifier: GO:0046975
Synonyms: histone H3K36 methylase activity; histone lysine N-methyltransferase activity (H3-K36 specific); histone methylase activity (H3-K36 specific); histone methyltransferase activity (H3-K36 specific); histone-H3K36 methyltransferase activity
Parent terms: is a protein-lysine N-methyltransferase activity; is a histone H3 methyltransferase activity
Child terms with annotated genes: histone H3K36 dimethyltransferase activity (4); histone H3K36 trimethyltransferase activity (4)
Aspect: molecular function
Evidence codes: IBA biological aspect of ancestor; IEA electronic annotation

Genes annotated directly (4):
- NSD2 (nuclear receptor binding SET domain protein 2): enables, IBA; IEA
- NSD3 (nuclear receptor binding SET domain protein 3): enables, IBA; IEA
- SMYD2 (SET and MYND domain containing 2): enables, IBA; IEA
- SETD2 (SET domain containing 2, histone lysine methyltransferase): enables, IEA; IBA

Genes annotated directly: enables, IEA (6):
SETD5, LOC100686099, ZNF467, SETD3, ASH1L, NSD1

Further genes annotated to more specific terms (3):
SETMAR, SMYD3, SMYD5
